# negative regulation of DNA damage response, signal transduction by p53 class mediator

Organism: Macaca mulatta
Source: Gene Ontology annotations
Aspect: biological process
Evidence codes: IBA biological aspect of ancestor; IEA electronic annotation

Any process that stops, prevents, or reduces the frequency, rate or extent of the cascade of processes induced by the cell cycle regulator phosphoprotein p53, or an equivalent protein, in response to the detection of DNA damage.

Genes annotated directly (1):
- CD74 (CD74 molecule): involved in, IBA; IEA

Genes annotated directly: involved in, IEA (9):
SNAI2, SNAI1, CD44, MDM2, KDM1A, DYRK3, MARCHF7, PSMD10, SIRT1

Identifier: GO:0043518
Synonyms: down regulation of DNA damage response, signal transduction by p53 class mediator; down-regulation of DNA damage response, signal transduction by p53 class mediator; downregulation of DNA damage response, signal transduction by p53 class mediator; negative regulation of p53 induced by DNA damage response
Parent terms: is a regulation of DNA damage response, signal transduction by p53 class mediator; is a negative regulation of signal transduction by p53 class mediator
Regulates: negatively regulates DNA damage response, signal transduction by p53 class mediator
